hyphal growth: decreased
Candida albicans SC5314, Candida Genome Database phenotype annotations

Child terms with annotated genes: hyphal growth: decreased (geldanamycin) (2); hyphal growth: decreased (carvacrol) (1)

Genes whose perturbation gives this phenotype (189):
- BMH1: null, heterozygous diploid, classical genetics, solid M199, Spider, or serum-containing medium PMID:11754483
- CFL11: null, homozygous diploid, classical genetics PMID:29194441
- PLC1: null, heterozygous diploid, classical genetics, blood agar, serum agar or solid Spider medium at 37 deg C PMID:16207920
- OCT1: null, homozygous diploid, classical genetics, on YPD, YPD + serum, Lee's, Spider, and SLAD media PMID:38921377
- SPF1: null, homozygous diploid, classical genetics PMID:22745267
- CDG1: null, homozygous diploid, classical genetics, cysteine containing medium PMID:23417561
- BCY1: overexpression, homozygous diploid, classical genetics, solid and liquid media or embedded in agar PMID:14523129
- POL32: null, homozygous diploid, classical genetics, defective stress-dependent filamentous growth PMID:36601868
- ZCF14: null, homozygous diploid, classical genetics PMID:22073120
- PLD1: null, homozygous diploid, classical genetics, solid serum-containing or Spider media PMID:11283284
- NUO2 (Nuo2p): null, homozygous diploid, classical genetics, with mannitol as a sole carbon source PMID:28570675; null, homozygous diploid, classical genetics PMID:26087349
- PHO112: null, homozygous diploid, classical genetics PMID:29216308
- GPA2: null, homozygous diploid, classical genetics, liquid Spider medium PMID:15302825
- MDM10: repressible, homozygous diploid, classical genetics, under repressive conditions PMID:40864261
- TSA1: null, homozygous diploid, classical genetics, solid Spider medium
- APM4: null, homozygous diploid, classical genetics PMID:24460703
- MOB2: null, homozygous diploid, classical genetics, solid and liquid media PMID:18843050
- FTH2: null, homozygous diploid, classical genetics PMID:33862618
- YCK2: null, homozygous diploid, classical genetics PMID:42622417
- IRE1: null, homozygous diploid, classical genetics PMID:42622417; reduction of function, heterozygous diploid, classical genetics PMID:33403715
- RAP1: null, homozygous diploid, classical genetics, liquid RPMI plus serum, slight decrease PMID:12706897
- SNF2: null, homozygous diploid, classical genetics, serum-containing or Lee's medium, or solid media PMID:16647065
- CCN1 (Ccn1p): null, heterozygous diploid, classical genetics, solid or liquid Lee mannitol media PMID:10330142; null, homozygous diploid, classical genetics, solid serum-containing or liquid Lee mannitol media, hyphal growth is initiated but not maintained PMID:10330142
- ERG3: null, homozygous diploid, classical genetics, serum-containing medium at 37 deg C PMID:16127034; null, homozygous diploid, classical genetics, on various media or in mouse kidney PMID:16436713
- VMA10: null, homozygous diploid, classical genetics PMID:31542189
- CAS4: null, homozygous diploid, classical genetics, solid and liquid media PMID:18843050
- ALI1 (Ali1p): null, homozygous diploid, classical genetics PMID:26087349
- MED3: null, homozygous diploid, classical genetics, unable to form true hyphae PMID:38048294
- CDC42: repressible, heterozygous diploid, classical genetics, RPMI 1640 medium plus serum, some hyphal markers are still expressed PMID:12366849; misexpression, heterozygous diploid, classical genetics, liquid media plus serum, severe decrease PMID:12582118
- TCA17: null, homozygous diploid, classical genetics, fails to filament on FCS, Spider medium, M199, or RPMI 1640 PMID:37222596
- SFL2: reduction of function, homozygous diploid, classical genetics PMID:41504448; null, homozygous diploid, classical genetics PMID:21205158
- HWP1: null, heterozygous diploid, classical genetics, solid medium PMID:10464197
- NOT4: null, homozygous diploid, classical genetics, growth in mouse kidney PMID:14702416; null, heterozygous diploid, classical genetics, serum-containing, Spider, or M199 solid media PMID:14702416
- CFL1: null, homozygous diploid, classical genetics, stunted filaments PMID:39529282
- SAP2: overexpression, homozygous diploid, classical genetics, assessed upon infection of vaginal epithelial cells ex vivo PMID:40570640
- MSS11: null, homozygous diploid, classical genetics, liquid serum-containing medium, fewer and shorter hyphae PMID:19734367
- GUP1: null, homozygous diploid, classical genetics PMID:20843317
- UBP8: null, homozygous diploid, classical genetics PMID:33010070
- PPR1: null, homozygous diploid, classical genetics PMID:22073120
- HSP21: null, homozygous diploid, classical genetics PMID:22685587
- LRP1: null, homozygous diploid, classical genetics PMID:42157077
- INO80: null, homozygous diploid, classical genetics PMID:35713098
- NDT80: null, homozygous diploid, large-scale survey PMID:22002580; null, homozygous diploid, classical genetics, liquid medium containing serum or N- acetylglucosamine PMID:20097739
- SLN1: null, homozygous diploid, classical genetics, solid YEPD plus serum PMID:10572127
- RIM8: null, heterozygous diploid, classical genetics, solid serum-containing medium PMID:10601209
- DAC1: null, homozygous diploid, classical genetics, solid serum-containing medium PMID:11298769
- DAL81: null, homozygous diploid, classical genetics, YNB + 1% CAA, pH 4.0 PMID:40846842
- ZCF29: null, homozygous diploid, classical genetics PMID:22073120
- PMC1: null, homozygous diploid, classical genetics PMID:30728284
- ECM7: null, homozygous diploid, classical genetics, liquid FBS-containing YPD medium PMID:23769872
- GDA1: null, homozygous diploid, classical genetics, induction by heat, pH, or solid Lee's medium plus mannitol PMID:12455990
- SPT20: null, homozygous diploid, classical genetics PMID:24732310
- VMA4: null, homozygous diploid, classical genetics PMID:31542189; null, homozygous diploid, classical genetics, Spider medium PMID:40057552
- ASG1: null, homozygous diploid, classical genetics PMID:22073120
- HHF1: null, homozygous diploid, classical genetics, cultured in RPMI 1640 medium for 1.5 h PMID:38000336
- GPC1: null, homozygous diploid, classical genetics, under embedded conditions but not other hyphal inducers PMID:38072057
- SSK1: null, homozygous diploid, classical genetics, solid M199 at pH 7.5 or Spider media PMID:10639412; null, heterozygous diploid, classical genetics, solid M199 at pH 7.5 or Spider media, reduced radial hyphae; heterozygous mutant and reintegrant show intermediate phenotype between that  PMID:10639412
- YAK1: null, homozygous diploid, classical genetics PMID:42622417; conditional, heterozygous diploid, classical genetics, decreased hyphal formation, elongation and maintenance PMID:18321992
- NIK1: null, homozygous diploid, classical genetics, solid Spider or serum-containing medium PMID:9618540; null, homozygous diploid, classical genetics, solid YEPD plus serum PMID:10572127; null, heterozygous diploid, classical genetics, solid Spider or serum-containing medium, phenotype is intermediate between that of wild type and the homozygous null mutant PMID:9618540
- MKC1: null, homozygous diploid, classical genetics, Spider medium PMID:9493378
- MNN9: null, homozygous diploid, classical genetics PMID:10601199
- ZCF7: null, homozygous diploid, classical genetics PMID:22073120
- YVH1: null, homozygous diploid, classical genetics, solid and liquid media PMID:16000712; null, homozygous diploid, classical genetics, various liquid and solid media PMID:16000712
- MP65: null, homozygous diploid, classical genetics, severe defect PMID:17217426
- CDA2: null, homozygous diploid, classical genetics, delayed hyphal germination and shorter hyphae PMID:41091825
- CUP5: null, homozygous diploid, classical genetics, Spider medium PMID:40057552
- CHK1: null, homozygous diploid, classical genetics, solid YEPD plus serum PMID:10572127
- HST7: null, heterozygous diploid, classical genetics, solid Spider medium, heterozygous null and reintegrant show intermediate phenotype between homozygous null and wild-type PMID:8917572; null, homozygous diploid, classical genetics, solid Spider, Lee's, or M199 pH 7 media, fails to form peripheral hyphae on solid Spider medium PMID:8917572; null, homozygous diploid, classical genetics, solid Spider medium plus galactose, mannose, or raffinose, severe decrease PMID:8917571; 1 more
- TPK2 (cAMP-dependent protein kinase catalytic subunit): null, homozygous diploid, classical genetics, liquid serum-containing or Spider media PMID:11886556
- CAS5: null, homozygous diploid, classical genetics PMID:40142575; null, homozygous diploid, classical genetics, in C. elegans PMID:19666778
- RTS1: null, homozygous diploid, classical genetics PMID:31185286
- MDM12: null, homozygous diploid, classical genetics PMID:40864261
- PTC1: null, homozygous diploid, classical genetics, serum-containing medium PMID:18708562
- ERG11: null, homozygous diploid, classical genetics, YPD with 20% FBS PMID:36835379
- VPS34: null, homozygous diploid, classical genetics, liquid serum-containing medium, liquid Spider medium at 37 d PMID:11065354
- CPH1: null, homozygous diploid, classical genetics, solid Spider or Lee's plus mannitol media PMID:7992058
- MCI4: null, homozygous diploid, classical genetics PMID:26087349
- VRP1: null, homozygous diploid, classical genetics, Spider solid media PMID:20656786
- BRE1 (E3 ubiquitin-protein ligase): repressible, heterozygous diploid, classical genetics PMID:33010070
- CST20: null, heterozygous diploid, classical genetics, solid Spider medium, heterozygous null and reintegrant show intermediate phenotype between homozygous null and wild-type PMID:8917572; null, homozygous diploid, classical genetics, solid Spider, Lee's, or M199 pH 7 media PMID:8917572; null, homozygous diploid, classical genetics, solid Spider medium plus galactose, mannose, or raffinose, severe decrease PMID:8917571
- CTA4: null, homozygous diploid, classical genetics PMID:22073120
- MDM34: null, homozygous diploid, classical genetics PMID:40864261
- HHT21: null, homozygous diploid, classical genetics, cultured in RPMI 1640 medium for 1.5 h PMID:38000336
- CSH3: null, homozygous diploid, classical genetics, decreased hyphal induction by proline PMID:14756779; null, homozygous diploid, classical genetics, solid Spider or serum-containing media PMID:14756779
- VPS11: null, homozygous diploid, classical genetics, solid serum-containing medium, few, morphologically abnormal, slow-growing hyphae PMID:16215175
- SUR7: null, homozygous diploid, classical genetics, M199 agar or Spider agar at 37 degrees C PMID:20433738
- EFG1: null, homozygous diploid, classical genetics, under induction by peptidoglycan fragments PMID:40695824; reduction of function, heterozygous diploid, classical genetics, solid Spider medium, liquid Lee's or GlcNAc-containing mediu PMID:11290709; reduction of function, heterozygous diploid, classical genetics PMID:38091321; 1 more
- ASH1: null, homozygous diploid, classical genetics, solid YPD plus serum, slight decrease PMID:12446785; null, homozygous diploid, classical genetics, solid Lee's medium, neutral pH, severe decrease PMID:12446785
- PMT1 (dolichyl-phosphate-mannose-protein mannosyltransferase): null, heterozygous diploid, classical genetics, solid Spider medium PMID:9694829; null, homozygous diploid, classical genetics, serum-containing medium PMID:15659169
- SWI1: null, homozygous diploid, classical genetics, serum-containing or Lee's medium, or solid media PMID:16647065
- SPA2 (Spa2p): null, homozygous diploid, classical genetics, solid media, severe decrease PMID:12940995
- GRF10: null, homozygous diploid, classical genetics, serum, M-199 and Spider media PMID:26472755
- KRE5: null, homozygous diploid, classical genetics, solid Spider, Lee's plus mannitol, or serum-containing media PMID:15590817
- CRK1: null, homozygous diploid, classical genetics, solid M199, Spider, or serum-containing medium PMID:11073971; null, homozygous diploid, classical genetics PMID:42622417
- CYR1: reduction of function, homozygous diploid, classical genetics, fails to transition from the yeast to hyphal state under inducing conditions PMID:37318518
- PMT6: null, homozygous diploid, classical genetics, solid Spider medium PMID:10809683; null, heterozygous diploid, classical genetics, solid Spider medium PMID:10809683
- CAALFM_CR10140WA: null, homozygous diploid, classical genetics PMID:26087349
- MCP1: null, homozygous diploid, classical genetics PMID:33633712; null, homozygous diploid, classical genetics, under both normal conditions and oxidative stress PMID:41606468
- SCH9: null, homozygous diploid, classical genetics, solid Spider medium PMID:20345900; null, homozygous diploid, classical genetics PMID:42622417
- SNF6: repressible, heterozygous diploid, classical genetics PMID:29152582
- SDH8: null, homozygous diploid, classical genetics, in both liquid Spider medium and liquid YPD + 10% serum PMID:39403939
- CAALFM_C111930WA: null, homozygous diploid, classical genetics, solid Spider, YPD+10% FBS, or Lee's medium PMID:36262330
- NAG1: null, homozygous diploid, classical genetics, solid serum-containing medium PMID:11298769
- SOK1: null, homozygous diploid, classical genetics PMID:42622417
- LEM3: null, homozygous diploid, classical genetics, initiates buds but fails to elongate hyphae PMID:41914745
- CBK1: null, homozygous diploid, classical genetics, solid and liquid media PMID:18843050; null, heterozygous diploid, classical genetics, solid Spider, Lee's, or M199 ph 7.0 media PMID:11889116
- TAC1: null, homozygous diploid, classical genetics PMID:22073120
- GPR1: null, homozygous diploid, classical genetics, liquid Spider medium, slight decrease PMID:15302825
- SSY1: null, homozygous diploid, classical genetics, solid serum-containing or Lee's media PMID:14871944; null, homozygous diploid, classical genetics, under induction by peptidoglycan fragments PMID:40695824
- ATP16: reduction of function, homozygous diploid, classical genetics PMID:34654833
- ADE5,7: null, homozygous diploid, classical genetics, low-temperature embedded conditions PMID:17600079
- CPH2: null, homozygous diploid, classical genetics, solid SSA, Lee's, or serum-containing media PMID:11533231; null, homozygous diploid, classical genetics, Lee's medium PMID:11595734; null, homozygous diploid, classical genetics, defect is growth condition-specific PMID:11533231; 1 more
- CAALFM_C301260CA: null, homozygous diploid, classical genetics PMID:29726301
- MDS3: null, homozygous diploid, systematic mutation set, embedded in solid medium PMID:14663094; null, homozygous diploid, classical genetics, liquid M199 pH 8 medium at 37 deg C, hyphal growth defect is severe and is partially rescued by treatment with 5 nM rapamycin PMID:20457806
- RAD32: null, homozygous diploid, classical genetics PMID:29907984
- ERG1: conditional, heterozygous diploid, classical genetics, solid Spider or liquid GlcNAc plus serum media PMID:16246085
- MNN2 (Mnn2p): null, homozygous diploid, classical genetics, solid media PMID:16467465
- PFY1: null, homozygous diploid, classical genetics, defective hyphal growth under inducing conditions PMID:39992147
- HXK1 (hexokinase 1): null, homozygous diploid, classical genetics, solid serum-containing medium PMID:11298769
- RER2: repressible, heterozygous diploid, classical genetics, repressing conditions (met/cys) PMID:24875421
- PHO84: null, homozygous diploid, classical genetics PMID:28566496
- CTN3: null, homozygous diploid, classical genetics, solid M199 pH 7, ethanol-, glycerol-, or serum-containing me PMID:15219562; null, heterozygous diploid, classical genetics, solid M199 pH 7, ethanol-, glycerol-, or serum-containing me PMID:15219562
- SIR2 (Sir2p): null, homozygous diploid, classical genetics PMID:33952658
- FLO8: reduction of function, homozygous diploid, classical genetics PMID:39486612; reduction of function, heterozygous diploid, classical genetics PMID:38091321; null, heterozygous diploid, classical genetics, partial defect PMID:16267276
- ROB1: reduction of function, homozygous diploid, classical genetics, in vitro filamentation assay PMID:37737633; null, homozygous diploid, classical genetics PMID:22073120; null, homozygous diploid, classical genetics PMID:37737633; 1 more
- DNF2: null, homozygous diploid, classical genetics, solid spider medium at 37 for 7 d plus liquid spider medium  PMID:36214556
- KEM1: null, heterozygous diploid, classical genetics, solid Spider or Lee's media PMID:15183877; null, homozygous diploid, classical genetics, solid Spider or Lee's media PMID:15183877; null, homozygous diploid, classical genetics, solid serum-containing medium, slight decrease PMID:15183877
- VMA11: null, homozygous diploid, classical genetics, Spider medium PMID:40057552
- TEC1: null, homozygous diploid, classical genetics, growth in mouse liver PMID:15039365
- PEX8: overexpression, homozygous diploid, classical genetics, induction by 10% fetal bovine serum at 37°C  PMID:41874383
- SOG2: null, homozygous diploid, classical genetics, solid and liquid media PMID:18843050
- SIT4 (type 2A-related serine/threonine-protein phosphatase): null, homozygous diploid, classical genetics, liquid M199 pH 8 medium at 37 deg C, hyphal growth defect is severe and is partially rescued by treatment with 5 nM rapamycin PMID:20457806
- SLD1 (Sld1p): null, homozygous diploid, classical genetics, solid media PMID:19047747
- RIM101: null, homozygous diploid, systematic mutation set, embedded in solid medium PMID:14663094
- NOT5: null, heterozygous diploid, classical genetics, liquid RPMI 1640 or YPD plus serum PMID:12787355
- ALS1: null, heterozygous diploid, classical genetics, some solid media PMID:12058169; null, heterozygous diploid, classical genetics, some solid media PMID:12183577
- VPS15: null, homozygous diploid, classical genetics PMID:42622417
- CDC55 (protein phosphatase 2A regulatory subunit): null, homozygous diploid, classical genetics PMID:31185286
- PEP8: null, homozygous diploid, classical genetics PMID:32391057
- SSU1: null, homozygous diploid, classical genetics, cysteine containing medium PMID:23417561
- ROT1: repressible, heterozygous diploid, classical genetics, under repressive conditions PMID:42042339
- CEK1: null, heterozygous diploid, classical genetics, solid Lee's plus mannitol or Spider plus mannitol media PMID:9596738
- GPI14: repressible, heterozygous diploid, classical genetics, repressing conditions (met/cys) PMID:27337589
- CDC24: misexpression, heterozygous diploid, classical genetics, liquid media plus serum, severe decrease PMID:12582118
- RLM1: null, homozygous diploid, classical genetics, lactate-grown cells PMID:29896184
- ERG24: null, homozygous diploid, classical genetics PMID:26231054
- DDR48: null, heterozygous diploid, classical genetics, inducing conditions PMID:18509269
- MMM1: repressible, homozygous diploid, classical genetics, under repressive conditions PMID:40864261
- NCS2: null, homozygous diploid, classical genetics, colonies do not appear filamented on either YPD or Choco medium PMID:37462076
- CCH1: null, homozygous diploid, classical genetics PMID:22886468
- IPT1: null, homozygous diploid, classical genetics PMID:21091155; null, homozygous diploid, classical genetics, solid Spider or liquid GlcNAc plus serum media PMID:16246085
- ALO1: null, homozygous diploid, classical genetics, solid Spider medium, severe decrease PMID:11349062; null, heterozygous diploid, classical genetics, solid Spider medium, slight decrease PMID:11349062
- CWT1: null, homozygous diploid, classical genetics PMID:22073120
- SMF11: null, homozygous diploid, classical genetics, stunted filaments PMID:39529282
- SPT6: null, homozygous diploid, classical genetics, no hyphal growth on solid media containing serum or on Spider media PMID:20060921
- DBF2: repressible, heterozygous diploid, classical genetics, abnormal hyphal morphology PMID:19460099
- PFK1: null, homozygous diploid, classical genetics, under nitrogen-limiting conditions, can be rescued by additi PMID:41649875
- TAF14: null, homozygous diploid, classical genetics PMID:32320659
- RSR1 (Ras family GTPase): null, homozygous diploid, classical genetics, liquid Lee's medium PMID:9308185; repressible, heterozygous diploid, classical genetics, solid YEPD plus serum PMID:12582118
- ENV7: null, homozygous diploid, classical genetics PMID:27504497
- XOG1: null, homozygous diploid, classical genetics, both YPD+10% FBS and SPIDER medium PMID:36738218
- ERG2: null, homozygous diploid, classical genetics PMID:26231054
- NCE102: null, homozygous diploid, classical genetics PMID:24281718
- MID1: null, homozygous diploid, classical genetics PMID:22886468
- AHR1: null, homozygous diploid, classical genetics PMID:21299649
- KER1: null, homozygous diploid, classical genetics, mutant forms some pseudohyphae but no true hyphae PMID:40294162
- SEF1: null, homozygous diploid, classical genetics PMID:22073120
- HYM1: null, homozygous diploid, classical genetics, solid and liquid media PMID:18843050
- HGT1: null, homozygous diploid, classical genetics, RPMI medium, 30 or 37 deg C PMID:21844307
- UME6: null, homozygous diploid, classical genetics, various media PMID:19054126; null, homozygous diploid, classical genetics, under induction by peptidoglycan fragments PMID:40695824
- LSM1: null, homozygous diploid, classical genetics PMID:42075169
- RIM13: null, homozygous diploid, systematic mutation set, embedded in solid medium PMID:14663094
- URA3: repressible, heterozygous diploid, classical genetics, solid M199 or Spider media, strains carrying URA3 expressed from an ectopic location PMID:14500538
- RAS1: null, heterozygous diploid, classical genetics, solid media PMID:11722734
- GCN5: null, homozygous diploid, classical genetics PMID:25656079
- IRS4: null, homozygous diploid, classical genetics, on solid agar or embedded within agar PMID:16151204; null, heterozygous diploid, classical genetics, on solid agar or embedded within agar, phenotype is intermediate between that of wild type and the homozygous null mutant PMID:16151204
- USO5 (Uso5p): null, homozygous diploid, classical genetics PMID:26024903
- HGC1: null, homozygous diploid, classical genetics, in both RPMI + 10% serum and Spider media PMID:36779720; null, homozygous diploid, classical genetics, solid Spider, Lee's, or M199 ph 7.0 media PMID:15071502
- INP51: null, homozygous diploid, classical genetics, on solid agar or embedded within agar PMID:18957583
- SUN41: null, homozygous diploid, classical genetics, solid medium PMID:17905924
- CLA4: null, homozygous diploid, classical genetics, various liquid and solid media, decreased hyphal growth ( tested) PMID:9259554
- RGD1: overexpression, homozygous diploid, classical genetics, liquid YEPD plus 20% fetal calf serum, 37 degrees C PMID:20637818
- NBN1: null, homozygous diploid, classical genetics, severe decrease PMID:18685084
- KIC1: null, homozygous diploid, classical genetics, solid and liquid media PMID:18843050
- BNI4: null, homozygous diploid, classical genetics, solid serum-containing medium PMID:15470104
- FET99 (Fet99p): null, homozygous diploid, classical genetics PMID:33862618
- RGT1: null, homozygous diploid, classical genetics PMID:22073120
- RAD53: null, homozygous diploid, classical genetics, serum-containing medium PMID:17182857; overexpression, homozygous diploid, classical genetics PMID:41051314
- SAC6: overexpression, homozygous diploid, classical genetics PMID:27275845

Further genes annotated to more specific terms (3):
- ARO1 (Aro1p)
- MSU1 (Msu1p)
- SHY1 (Shy1p)
